Organism: Rattus norvegicus
Source: Gene Ontology annotations
Aspect: biological process
Evidence codes: IDA direct assay; IEA electronic annotation; IGI genetic interaction; IMP mutant phenotype; ISO sequence orthology; ISS sequence or structural similarity

Genes annotated directly (37):
- Baiap2 (BAR/IMD domain containing adaptor protein 2): involved in, IMP PMID:15758177
- Cacnb3 (calcium voltage-gated channel auxiliary subunit beta 3): involved in, IMP PMID:22187436
- Dbn1 (drebrin 1): involved in, IMP PMID:19174472
- Dlg4 (discs large MAGUK scaffold protein 4): involved in, IDA PMID:12930820; IMP PMID:12930820
- Drd4 (dopamine receptor D4): involved in, IMP PMID:21622557
- Dvl1 (dishevelled segment polarity protein 1): involved in, IGI with UniProtKB:P24383 (occurs in hippocampal neuron) PMID:21670302
- Gria1 (glutamate ionotropic receptor AMPA type subunit 1): involved in, IMP PMID:23345231
- Gria2 (glutamate ionotropic receptor AMPA type subunit 2): involved in, IMP PMID:9697854
- Grin1 (glutamate ionotropic receptor NMDA type subunit 1): involved in, IDA PMID:12930820; IDA PMID:19793963; IDA PMID:22246434; ISS
- Grin2a (glutamate ionotropic receptor NMDA type subunit 2A): involved in, IDA PMID:12930820; IDA PMID:22246434; IMP PMID:29339324; ISS; 1 more
- Grin2b (glutamate ionotropic receptor NMDA type subunit 2B): involved in, IDA PMID:19793963; IMP PMID:29339324; ISS
- Grin2c (glutamate ionotropic receptor NMDA type subunit 2C): involved in, IDA PMID:19793963; IEA
- Grin2d (glutamate ionotropic receptor NMDA type subunit 2D): involved in, IDA PMID:19793963; IEA
- Grk2 (G protein-coupled receptor kinase 2): involved in, IMP PMID:28975565
- Gsk3b (glycogen synthase kinase 3 beta): involved in, IMP PMID:20007479
- Neto1 (neuropilin and tolloid like 1): acts upstream of or within, ISO
- Ngfr (nerve growth factor receptor): involved in, IMP PMID:23114219
- Nlgn1 (neuroligin 1): involved in, IDA PMID:17582332; IMP PMID:19628693; IDA PMID:19730411; ISO
- Nlgn2 (neuroligin 2): involved in, ISS; IEA; ISO
- Nlgn3 (neuroligin 3): involved in, ISS; ISO
- Nrxn1 (neurexin 1): involved in, ISS; ISO
- Nsf (N-ethylmaleimide sensitive factor, vesicle fusing ATPase): involved in, IMP PMID:9697854
- Ntrk2 (neurotrophic receptor tyrosine kinase 2): involved in, IMP PMID:31329835
- Prkar1b (protein kinase cAMP-dependent type I regulatory subunit beta): involved in, IMP PMID:33479380
- Prkcz (protein kinase C, zeta): involved in, IDA PMID:11914719
- Ptk2b (protein tyrosine kinase 2 beta): involved in, IMP PMID:11239437
- Rgs4 (regulator of G-protein signaling 4): involved in, IMP PMID:17220354
- Rims1 (regulating synaptic membrane exocytosis 1): involved in, ISS (occurs in hippocampal neuron); ISO
- Rims2 (regulating synaptic membrane exocytosis 2): involved in, ISS (occurs in hippocampal neuron); ISO
- Shank1 (SH3 and multiple ankyrin repeat domains 1): involved in, ISS; IEA; ISO
- Shank3 (SH3 and multiple ankyrin repeat domains 3): involved in, ISS; ISO; ISS (occurs in hippocampal neuron) PMID:21795692
- Ssh1 (slingshot protein phosphatase 1): involved in, IMP PMID:20442266
- Stx1a (syntaxin 1A): involved in, IEA; ISO
- Stx1b (syntaxin 1B): involved in, ISS (occurs in hippocampal neuron; occurs in excitatory synapse); ISO
- Tbc1d24 (TBC1 domain family, member 24): involved in, IMP PMID:24469796
- Trpv1 (transient receptor potential cation channel, subfamily V, member 1): involved in, IMP PMID:30676422
- Wnt7a (Wnt family member 7A): involved in, IEA; ISO

Genes annotated directly: involved in, ISO (5):
- Cux2 (cut-like homeobox 2)
- Pten (phosphatase and tensin homolog)
- Reln (reelin)
- Chrna7 (cholinergic receptor nicotinic alpha 7 subunit)
- App (amyloid beta precursor protein)

Complexes and other annotated entities (5):
- NMDA receptor complex, GluN1-GluN2A: involved in, IDA PMID:22246434
- NMDA receptor complex, GluN1-GluN2C: involved in, IDA PMID:19793963
- NMDA receptor complex, GluN1-GluN2D: involved in, IDA PMID:19793963
- NMDA receptor complex, GluN1-GluN2B: involved in, IDA PMID:19793963
- NMDA receptor complex, GluN1-GluN2A-GluN2B: involved in, ISS

Further genes annotated to more specific terms (4):
Adrb2, Afdn, Grip1, Igsf11

GO term: positive regulation of excitatory postsynaptic potential
Any process that enhances the establishment or increases the extent of the excitatory postsynaptic potential (EPSP) which is a temporary increase in postsynaptic potential due to the flow of positively charged ions into the postsynaptic cell. The flow of ions that causes an EPSP is an excitatory postsynaptic current (EPSC) and makes it easier for the neuron to fire an action potential.
Identifier: GO:2000463
Synonyms: positive regulation of excitatory post-synaptic membrane potential
Parent terms: is a positive regulation of signal transduction; is a modulation of excitatory postsynaptic potential
Regulates: positively regulates excitatory postsynaptic potential
Child terms with annotated genes: positive regulation of mini excitatory postsynaptic potential (4)
